Organism: Homo sapiens
Source: Human Phenotype Ontology gene annotations

Genes with this phenotype in their diseases (14):
- GJA1 (gap junction protein alpha 1): oculodentodigital dysplasia, autosomal recessive (OMIM:257850)
- PACS2 (phosphofurin acidic cluster sorting protein 2): developmental and epileptic encephalopathy, 66 (OMIM:618067, 3/9)
- ATP6V1B2 (ATPase H+ transporting V1 subunit B2): DOORS syndrome (ORPHA:79500, occasional)
- COL11A1 (collagen type XI alpha 1 chain): Marshall syndrome (OMIM:154780)
- BRF1 (BRF1 general transcription factor IIIB subunit): Cerebellar-facial-dental syndrome (ORPHA:444072, very frequent); cerebellar-facial-dental syndrome (OMIM:616202, 6/6)
- CACNA1I (calcium voltage-gated channel subunit alpha1 I): neurodevelopmental disorder with speech impairment and with or without seizures (OMIM:620114, 1/6)
- MAU2 (MAU2 sister chromatid cohesion factor): Cornelia de Lange syndrome 7 (OMIM:621570, 5/17)
- VPS13B (vacuolar protein sorting 13 homolog B): Cohen syndrome (OMIM:216550)
- CTCF (CCCTC-binding factor): CTCF-related neurodevelopmental disorder (ORPHA:363611, frequent)
- TBC1D24 (TBC1 domain family member 24): DOORS syndrome (ORPHA:79500, occasional)
- GRIA3 (glutamate ionotropic receptor AMPA type subunit 3): X-linked intellectual disability due to GRIA3 mutations (ORPHA:364028, occasional)
- KCNMA1 (potassium calcium-activated channel subfamily M alpha 1): Liang-Wang syndrome (OMIM:618729, 1/3)
- FARS2 (phenylalanyl-tRNA synthetase 2, mitochondrial): Autosomal recessive spastic paraplegia type 77 (ORPHA:466722, occasional)
- BRD4 (bromodomain containing 4): Cornelia de Lange syndrome 6 (OMIM:620568, 4/4)

Phenotype: Macrodontia of permanent maxillary central incisor
Increased size of the maxillary central secondary incisor tooth.
Identifier: HP:0000675
Synonyms: Increased width of permanent maxillary central incisor; Increased width of permanent upper central incisor; Long maxillary central incisors; Prominent upper incisors; Prominent, protruding upper incisors
Parent terms: is a Incisor macrodontia
